histone H3K4me1 reader activity
Rattus norvegicus, Gene Ontology annotations

A histone reader that recognizes a histone H3 monomethylated at lysine 4.

Identifier: GO:0140109
Parent terms: is a histone H3 reader activity
Aspect: molecular function
Evidence codes: IEA electronic annotation; ISO sequence orthology; ISS sequence or structural similarity

Genes annotated directly (2):
- Zmynd8 (zinc finger, MYND-type containing 8): enables, IEA; ISO
- Wdr5 (WD repeat domain 5): enables, ISS; ISO
